Tnfaip3
Mus musculus, miEAA, miRTarBase mature

microRNAs (4):
mmu-miR-873a-5p, mmu-miR-23a-3p, mmu-miR-136-5p, mmu-miR-29b-3p
